Hemoglobins
Homo sapiens, Enrichr library PhenGenI Association 2021

Set type: genes mapped to variants associated with a trait
Resource: https://www.ncbi.nlm.nih.gov/gap/phegeni

Genes (387):
A2M, ABO, ACTL6B, ACVR2A, ADAMTS1, ADAMTS9-AS2, ADGRE3, AHCYL1, AHCYP3, AIFM1P1, ALDH1L1, ALDH2, ALK, ANGPT1, ANGPT2, ANKRD7, AOPEP, ARL5B, ARPC3P5, ASB3, ATP2B4, ATP2C2, ATP5PBP6, ATP6V1G3, ATRNL1,
ATXN2, AUH, AXIN2, BCKDHB, BCL11A, BCL6, BEST3, BRAP, BTG1P1, C1D, C4orf33, CA8, CAAP1, CACNB4, CBLL1, CCDC146, CCDC162P, CCNA2, CCND3, CCSER1, CDS2, CDT1, CDYL2, CEBPB, CERS6,
CHD1L, CITED2, CLIC4P1, CLNK, CMKLR2, CMKLR2-AS, CMSS1, CNTN1, CNTN4, COL8A1, COX6CP2, CRIM1, CRISP2, CRNN, CUBN, CYCSP14, CYP51A1P1, CYYR1, DCHS1, DDX1, DDX50P2, DENND4A, DGKB, DMKN, DNAJC5B,
DOT1L, DPF3, DRD2, DTNBP1, E2F7, EEF1A1P14, EFR3A, EIF3LP1, ENSAP2, ETAA1, FAM162B, FAM216B, FAM234A, FASLG, FGF1, FILIP1L, FLJ20712, FLJ31662, FMO5, FRAS1, G6PD, GAREM1, GARIN3P1, GINS3, GLRA2,
GLUD1P4, GOLGA2P9, GPD2, GPR26, GPRC6A, GRM8, H1-6, H2AC17, H2BC17, HAS2-AS1, HBA1, HBB, HBD, HBE1, HBG1, HBG2, HBZ, HBZP1, HECTD2-AS1, HFE, HHAT, HK1, HMGN3P1, HS3ST4, HSP90AA4P,
HSP90AB2P, HSPA8P12, HULC, IGBP1P5, IGSF11, IKBKG, IL17A, IMPG1, ITGAE, IZUMO3, JPH1, KCNT2, KCNV2, KIT, LDB2, LDHBP2, LHFPL2, LINC00290, LINC00624, LINC00824, LINC00885, LINC00977, LINC01122, LINC01194, LINC01233,
LINC01254, LINC01550, LINC01592, LINC02914, LIPM, LOC100505715, LOC101927020, LOC101927763, LOC101927975, LOC101928002, LOC101928008, LOC101928241, LOC101928509, LOC102724168, LOC102724766, LOC339059, LOC440600, LPP-AS2, LRMDA, LRRC7, LRRC8C, LRRC8D, LRRTM4, LSM8, LTBP1,
MAGI1, MAP1LC3B2, MAP3K20, MAP3K20-AS1, MARCHF1, MARCHF8, MAT2B, MB, MCF2, MCPH1, MDGA2, MIR3662, MIR3688-2, MIR4275, MIR4301, MIR4431, MIR548AG1, MRPL50P1, MRPS36P3, MSANTD2, MYB, MYBL2, NALF1, NAP1L4, NAV3,
NBPF13P, NCAM2, NDE1P1, NKAIN2, NPRL3, NRG4, NRSN2, NRXN1, NTM, OFCC1, OR10J4, OR10J5, OR51A3P, OR51A8P, OR51F1, OR51F2, OR51G1, OR51G2, OR51H1, OR51H2P, OR51I1, OR51J1, OR51K1P, OR51M1, OR51N1P,
OR51Q1, OR51S1, OR51V1, OR52B5P, OR52E3P, OR52E4, OR52E5, OR52E6, OR52E7P, OR52E8, OR52H1, OR52H2P, OR52I1, OR52I2, OR52R1, OR52S1P, OR52X1P, OR52Y1P, OR52Z1, OR56B4, OR9G1, P2RY6, PAK6, PALLD, PBDC1,
PCDH10, PCIF1, PDCL3P1, PDE7A, PDGFRA, PDYN, PDZRN4, PGAM1P13, PGBD4P4, PGCKA1, PIBF1, PLA2G4A, PLTP, PLXDC2, PMAIP1, POLA1, PPEF2, PPIAP1, PRKAG2, PRKCE, PRR5L, PRRC2C, PRSS54, PTGS2, PTPRC,
PTPRD, PUM3, RAB3IP, RASD2, RCL1, REXO1L6P, RFX8, RIN3, RNA5SP156, RNA5SP173, RNA5SP229, RNA5SP450, RNA5SP94, RNF2P1, RNPS1P1, RNU5E-7P, RNU7-2P, RNU7-51P, RPL21P36, RPL27AP8, RPL31P39, RPL35AP20, RPL36AP31, RPL36P1, RPL6P5,
RPL7AP23, RPL7P2, RPL7P28, RPL9P15, RPS14P7, RPS15P6, RPS23P5, RPS26P39, RPS3AP32, SASH1, SBF2, SBSN, SCAND3, SCARNA27, SEPTIN2P1, SEPTIN7, SEPTIN7P3, SGCZ, SGPL1, SH2B3, SILC1, SLC12A7, SLC25A21, SLC25A38P1, SLC2A13,
SLC35B3, SLC52A3, SLCO1B3, SLCO1B7, SMG5, SNORD3P3, SNRPFP3, SNX19, SNX29, SORCS3, SORCS3-AS1, SOX11, SOX2-OT, SPAG16, SRIP1, SSU72L2, SSU72P6, SUCLA2, SUCLA2P2, SUMO2P2, SURF6, SYK, SYT1, TBX3, TDRKH,
TFR2, TGFB2, TGFBR3, THRB, TIMM23, TLR6, TM9SF3, TMEM132D, TMEM182, TMEM79, TMPRSS5, TMPRSS6, TNFSF11, TP53TG1, TRAF6, TRI-AAT12-1, TRIM5, TRR-TCG5-1, TSGA13, TUSC1, TYMP, UBA52P7, UBASH3A, UBE2WP1, UBQLNL,
UMAD1, UNC5C, VAT1L, WHRN, WTIP, ZDHHC19, ZDHHC20P4, ZNF385D, ZNF404, ZNF45, ZNF848P, ZSWIM5P3
